Frontotemporal Cerebral Atrophy
Homo sapiens, Harmonizome dataset DisGeNET Gene-Disease Associations

Atrophy (wasting, decrease in size of cells or tissue) affecting the frontotemporal cerebrum. (Human Phenotype Ontology, HP_0006892)

Link: https://www.disgenet.org/browser/0/1/0/C4021584
Set type: disease
Association: gene-disease associations curated from genetic association studies
Measurement: genetic association by data aggregation from genome-wide association and other genetic association studies

Genes (14):
C9orf72, PRKAR1B, GRN, PSEN1, ADD3, TMEM106B, SQSTM1, PLA2G6, COG4, CHMP2B, MAPT, SPG21, TREM2, VCP
